MEDNIK syndrome
Caenorhabditis elegans, Alliance of Genome Resources disease annotations

A syndrome characterized by mental retardation, enteropathy, deafness, peripheral neuropathy, ichthyosis, and keratoderma. It is cause by homozygous mutation in the AP1S1 gene on chromosome 7q22.

Identifier: DOID:0060483
Synonyms: AP1S1-RELATED CONDITION; EKV3; erythrokeratodermia variabilis 3; erythrokeratodermia variabilis, Kamouraska type; impaired intellectual development, enteropathy, deafness, peripheral neuropathy, ichthyosis, and keratoderma; MEDNIK
Parent terms: is a erythrokeratodermia variabilis; is a syndrome
Evidence codes: IEA electronic annotation

Associated genes (1):
- aps-1 (AP complex subunit sigma): implicated via orthology, IEA based on AP1S1 (Hsa)
